Organism: Homo sapiens
Source: ChEA3 tissue library, circulatory
Content: genes co-expressed with the factor in samples of this tissue

Co-expressed genes (300):
SLC16A14, FOXF2, SMIM43, COLEC10, GNG5P1, VWA5A, SOCS1, QSOX1, DEFB108E, ABCC1, ASS1P6, PUDPP1, RP11-467I20.5, PTGER1, PTCH1, AC104389.2, AC090954.5, FTLP16, RP11-2G1.2, RP11-399D15.1, FGFBP3, SLC38A4, CAPNS1P1, COX6B1P2, E2F6P2,
GS1-541M1.2, MTRNR2L9, RP11-390C19.1, PRYP6, ABCB1, CTD-2533K21.2, EEF1A1P37, MTND6P13, OLFM1, NKX6-1, PCSK6, SCAP, SGCZ, LPIN2, SST, HBE1, OR7E47P, RP11-421B23.2, RP11-449I17.9, RP11-759A9.2, SLITRK6, MTCYBP16, HBBP1, IL31RA, PGM5P4,
TRBV7-9, LTBP1, ADAMTS8, CH17-13I23.2, PROKR2, RPS3AP53, ALDH7A1, IQSEC3, KCNG2, MASP1, DAG1, RASL11A, CSTP2, RP11-589C21.1, CLU, SHISA3, NPM2, LCE2C, LHCGR, GSTM5, TACR3, LLPHP1, TMEM120A, HS6ST1, ALKAL1,
ERICH5, RP11-144C9.1, TWSG1, OR10A3, HBG1, CDX1, ELANE, NR2F1, LCE2B, PLA1A, ST6GALNAC1, OR8G5, TNFRSF19, SLC7A3, RSPO1, FOXJ1, GPR20, GLI3, BDKRB2, OSR2, SNAP25, TRBV5-8, AMBP, SAMD14, GAPDHP26,
LXN, SCML2P1, SLC35D3, FOXQ1, SPON2, TSPAN12, CRABP1, HOXB5, FGL1, BEND4, LY6L, CTD-2033D24.2, SREBF1, SLC67A2, MTATP6P18, DUX4L52, KRT16P4, ST6GALNAC2, CEACAM18, PLD3, ATP4B, TBC1D2B, SLC13A2, RP11-536P16.5, CALY,
FGFR4, DENND2A, OR7K1P, CLDN23, NAAA, HTR3A, COG7, STAT6, WNT5A, SIX1, F2RL2, ABHD2, SMPDL3A, F11, KLK10, SLC25A42, SEMA3B, KLK13, GAA, TRPC3, ASB16, AC019185.2, KCNK12, TMEM80, IHH,
RP11-114M1.3, RIPOR3, CST2, AGPAT3, RP11-797H7.1, LAYN, ADAM33, RCN2, H6PD, ZNF503, GUCA1A, RP11-305A4.5, PITX1, HR, TWIST2, OBSCN-AS1, TRAV8-6, LTBP4, GALC, CHN1, TSPAN33, SYNGAP1, HABP2, COL6A4P1, SCUBE2,
SLC26A11, CSF1, RP11-163O19.1, TMEM190, SLC43A2, PLPPR5, RP11-248C1.3, TNRC18, ACTMAP, RP11-554D14.1, PRRT1, AKAP8P1, SCUBE1, RP11-579D7.8, FBN2, PLPPR3, AVPI1, SPATA2, OR10Q1, PRRT3, TCF21, ENHO, SDK1, DLK1, NBPF3,
GLRXP1, RHBDF1, TMEM175, GSTM4, GS1-259H13.13, DCDC2C, IQSEC2, CHST14, CES2, CDK15, ANKRD13D, CACHD1, TRIM45, ADIPOR1P1, HOXB3, HOXA3, CHST2, PC, BEND3P2, CNNM3, IFI35, COL9A2, ATP6V0CP3, SLC38A2, GCGR,
ZNF703, WLS, SAMD11, SCNN1D, LRRC56, IL17RC, MTHFD2P3, TBL1X, RP11-713P14.1, DMWD, HTR1D, TOR4A, DUSP15, TMEM200C, PCTP, CST1, SOX12, AF186192.5, HMGCLL1, SCARA3, ACOT12, HLA-W, MAN2B1, GLI1, GDE1,
PGBD4P8, RNF215, BHMT2, WNT16, CC2D1A, UBXN6, RAB26, PLEKHO2, SLC67A1, PRRT2, SLC16A4, ANKRD16, PPP1R2P2, TMEM129, HCG4P3, ANKS1A, RANBP3, LHFPL2, ALPL, NUMBL, FLRT1, PIK3IP1, HOXB2, C16orf86, JUND,
PCDHGA11, TMEM198B, MAN2B2, EMILIN3, NLGN2, PXDN, GGT1, CYP39A1, CEND1, THSD4, HOXA1, CABP4, RP11-366M4.12, CFAP157, DIO3, KIAA0513, CCL24, NUP58P1, ACBD4, MORN5, C1QTNF6, AL078584.1, HLA-A, TNPO2, PAPLN

Transcription factor: FOXF1 (forkhead box F1)
